Organism: Drosophila melanogaster
Source: FlyBase phenotype annotations (phenotypic class, or the anatomical structure affected)

Genes whose perturbation gives this phenotype (2):
- insc (inscuteable): insc<P8> PMID:7615665
- Ubx (Ultrabithorax): Ubx<MX17> PMID:20038634

Phenotype: muscle cell of abdominal 1 dorsal transverse muscle 1
Any muscle cell (FBbt:00005074) that is part of some abdominal 1 dorsal transverse muscle 1 (FBbt:00058493).
Identifier: FBbt:00000673
Synonyms: A1 DT1 cell
Parent terms: is a muscle cell of A1-7 dorsal transverse muscle 1; is a abdominal 1 transverse muscle cell; part of abdominal 1 dorsal transverse muscle 1
